GO term: cellular response to dithiothreitol
Species: Macaca mulatta
Database: Gene Ontology annotations
Description: Any process that results in a change in state or activity of a cell (in terms of movement, secretion, enzyme production, gene expression, etc.) as a result of a dithiothreitol stimulus.
Identifier: GO:0072721
Synonyms: cellular response to 1,4-dithiothreitol; cellular response to DTT
Parent terms: is a response to dithiothreitol; is a cellular response to oxygen-containing compound
Aspect: biological process
Evidence codes: IEA electronic annotation

Genes annotated directly (1):
- CERS1 (ceramide synthase 1): involved in, IEA
